Organism: Rattus norvegicus
Source: Rat Genome Database, Mammalian Phenotype annotations

Genes whose perturbation gives this phenotype (2):
- Atp7b (ATPase copper transporting beta): PMID:17303181
- Ldlr (low density lipoprotein receptor): PMID:28469073

Phenotype: increased liver cholesterol level
greater than normal amount in the liver of the principal sterol of vertebrates and the precursor of many steroids, including bile acids and steroid hormones; it is a component of the plasma membrane lipid bilayer and of plasma lipoproteins and can be found in all animal tissues
Identifier: MP:0010027
Synonyms: increased hepatic cholesterol level
Parent terms: is a increased cholesterol level; is a abnormal liver cholesterol level
